GO0016126 sterol biosynthetic process
Homo sapiens, miEAA, miRWalk GO mature

microRNAs (5):
- hsa-let-7e-5p
- hsa-miR-16-5p
- hsa-miR-183-5p
- hsa-miR-335-5p
- hsa-miR-26b-5p
